Gene set: PMC7068695-Supplementary Data3.xls-cancer Vs Inflammation up-Unnamed 8
Species: Homo sapiens
Database: Enrichr library Rummagene signatures
Study: PMC7068695
Set type: gene sets mined from supplementary tables of open-access papers
Resource: https://rummagene.com/

Labelled up (388):
KDF1, VLDLR, KRT15, ATP2C1, CXCL5, NEDD1, BTG3, RAB28, RSAD2, CXCL1, IL15, CRYZ, RUFY4, FOXQ1, CFC1, SORBS2, RAI14, GINS1, CXCR6, ITGAV, CCNC, IFI27L1, SKIDA1, BBOX1, EGFR,
PPP4R4, PRRG4, AMOTL1, CXCL6, CXADR, TMEM67, C3AR1, SACK1B, ADAM22, LAG3, IL23A, F5, ZNF683, DSP, APOBEC3D, RAB27B, MOB4, ETV1, ERLEC1, LGR5, SIPA1L2, SDS, ST7L, CFC1B, KRT76,
MINDY3, HERC6, CMPK2, TRAPPC6B, TNIP3, NPL, CATSPERB, MX2, PGAP1, STIL, SLC9A3, GABRE, LHCGR, PAPSS2, CTNND1, USP18, CALHM4, RIMS1, NTF3, LHFPL1, NFE2L3, GPSM2, DST, VMO1, CD8A,
ERI2, CROT, MOCOS, ACAD10, TOM1L1, IFI44L, TPM1, MX1, GZMK, RDM1, TCERG1L, DAPL1, DLX5, IL13RA2, SSX2IP, NLRP7, TFAP2A, CYP3A43, TMPRSS13, DSG2, RIMBP2, MOXD1, RANBP17, NLRP2, PLCXD2,
ESRRB, EGFL6, DDX60, GBP3, PARD3B, TICRR, CHDH, SCN5A, NRG1, EXOC6B, TVP23B, RBBP8, CYP3A5, POU2AF3, APOBEC3F, ABCC4, APOBEC3G, KIF14, NUAK1, MPZL1, COL17A1, PICALM, CERS6, PARPBP, ANKRD22,
ABCC5, LRRCC1, PROZ, GHR, KEL, SEPTIN10, IL22RA2, CCL4L1, FAT1, PLA2R1, FNBP1L, KLRC4-KLRK1, UEVLD, TKTL1, GZMB, APOBEC3B, IFIH1, INPP1, FAS, FJX1, PDE9A, NETO2, TMTC3, CD109, PTPN14,
C1QB, ADAM2, SPIRE1, IFI44, ENPP6, IFIT1, IFI27L2, FHOD3, NEK2, GZMA, BPIFC, MPPED2, CPOX, TBCE, MYB, CADPS2, NAP1L2, EFCAB3, NHSL1, SRGAP3, TTC8, ASCL4, TMED2, XAF1, NT5DC1,
DENND1B, B3GAT2, FAT3, IGF2BP3, MUC13, TP63, PLEK2, RAPGEF5, COX6B2, EDN1, GPR141, GALNT18, MECOM, SYNPO2, ESRRG, EOMES, ITGB8, ANXA4, HMCN1, PKP1, BRCA1, TNFSF18, DUSP10, STAP2, GTF3C3,
KREMEN2, CLASP1, SORD, KCTD3, GRIN2A, OSBPL1A, SCN7A, NHSL3, PPP2R2C, CENPF, LCE1E, KIF13A, TDRP, IDH1, ABCA9, ALOX15B, GAL, NAALADL2, ALDH1L2, TBC1D32, STON1, TNFRSF11B, PLK4, GAD1, MYO1B,
STAT1, JAKMIP1, PLA2G2A, CENPU, ECT2, IFNG, OAS1, PARP9, GJB5, SCNN1G, MCCC2, CSE1L, PPP2R2B, MARK1, GRHL2, CEP128, GADD45A, LIFR, MAP1LC3A, DCC, PMAIP1, HFE, SSTR2, RNASE3, LAMA3,
FXYD7, LCE1B, PGLYRP3, WDR47, NUDT11, ADAM23, HSPA4L, COL4A5, STEAP4, NPPC, RNASE2, IL12A, GATA6, DEPDC1, HPSE, UNC93A, CST7, CXCL2, SLC37A3, MMP28, UBQLN3, NOX1, KRT5, FPGT, ITGAE,
GYG1, MYO7A, ARL14, ACSBG1, CLDN1, PCDH10, NOX4, ZNF266, ADAP2, LANCL3, RNF148, DCAF6, ADGRG6, LAMB3, NTRK2, OAS2, IRX3, USP41P, PRSS55, ROBO1, SRSF12, DMBT1, AUNIP, CAB39L, SEC61A2,
TNFSF10, CHRNA7, FANCB, KIF23, BST2, GBP2, CHRNB4, RCN2, LCE1C, KLRK1, FRK, NAT1, OR10K2, INSM1, MGARP, IFIT1B, DYNC1I1, EIF2AK2, TMEM44, TBX3, H1-5, NAT2, PLD5, SGK1, GPBP1,
ANLN, SNCA, ZNF880, ARSJ, TF, NUDT10, PSAT1, CCL4L2, CACNA2D1, FMO4, CXCL10, SNAP25, HELLS, ZNF385B, ERAP1, CCL2, TVP23C, CCR8, GDPD1, TVP23C-CDRT4, GBP1, EHBP1, STAR, ADGRF4, STON1-GTF2A1L,
IFI27, VANGL2, SPRY2, FRAS1, TPX2, SLC24A4, CCL4, GZMH, APOBEC3H, LTBP1, EPSTI1, KCNJ2, CHRFAM7A, LRRN1, ZNF561, POSTN, TWF1, GATM, CXCL3, B4GALNT2, GLI2, AMACR, VSTM2L, VRK2, E2F5,
ZNF562, ANGPT2, FRRS1, ITSN1, APOC2, NKG7, PIPOX, CDON, PABPC4L, SHISA8, TWSG1, SPESP1, TC2N
